U12-type spliceosomal complex (GO:0005689)
Drosophila melanogaster, FlyEnrichr library GO Cellular Component 2018

Set type: genes annotated to a Gene Ontology cellular component

Genes (11):
- SmD3 (Small ribonucleoprotein particle protein SmD3)
- Sf3b6 (Splicing factor 3b subunit 6)
- CG44249 (uncharacterized protein)
- Sf3b1 (Splicing factor 3b subunit 1)
- SmD1 (Small ribonucleoprotein particle protein SmD1)
- Sf3b2 (Splicing factor 3b subunit 2)
- SNRPG (Small nuclear ribonucleoprotein G)
- Phf5a (PHD finger protein 5a)
- CG31922 (uncharacterized protein)
- Sf3b5 (Splicing factor 3b subunit 5)
- LSm7 (Like Sm 7)
